Disease: amyotrophic lateral sclerosis type 11
Species: Saccharomyces cerevisiae S288C
Database: Alliance of Genome Resources disease annotations
Description: An amyotrophic lateral sclerosis that has material basis in mutation in the FIG4 gene on chromosome 6.
Identifier: DOID:0060202
Synonyms: ALS11; amyotrophic lateral sclerosis 11
Parent terms: is a amyotrophic lateral sclerosis
Evidence codes: IEA electronic annotation; ISS sequence or structural similarity

Associated genes (1):
- FIG4 (phosphatidylinositol-3,5-bisphosphate 5-phosphatase): implicated, ISS based on FIG4 (Hsa) PMID:37509182 | implicated via orthology, IEA based on FIG4 (Dme), FIG4 (Hsa)
